Organism: Homo sapiens
Source: miEAA, miRPathDB GO Cellular component mature

microRNAs (1):
- hsa-miR-30a-5p

microRNA set: preribosome large subunit precursor
